Organism: Homo sapiens
Source: Enrichr library Rummagene transcription factors
Set type: gene sets mined from supplementary tables of open-access papers
Resource: https://rummagene.com/

Genes (36):
- ADGRG1 (adhesion G protein-coupled receptor G1)
- AK9 (adenylate kinase 9)
- AVEN (apoptosis and caspase activation inhibitor)
- BBS7 (Bardet-Biedl syndrome 7)
- BCAS3 (BCAS3 microtubule associated cell migration factor)
- ENTREP3 (endosomal transmembrane epsin interactor 3)
- FLVCR2 (FLVCR choline and putative heme transporter 2)
- HDHD3 (haloacid dehalogenase like hydrolase domain containing 3)
- HNRNPH1 (heterogeneous nuclear ribonucleoprotein H1)
- IL4R (interleukin 4 receptor)
- KCNJ15 (potassium inwardly rectifying channel subfamily J member 15)
- KLHDC8B (kelch domain containing 8B)
- LAIR1 (leukocyte associated immunoglobulin like receptor 1)
- LAIR2 (leukocyte associated immunoglobulin like receptor 2)
- LAMB3 (laminin subunit beta 3)
- LDHD (lactate dehydrogenase D)
- LYN (LYN proto-oncogene, Src family tyrosine kinase)
- MEF2D (myocyte enhancer factor 2D)
- MIP (major intrinsic protein of lens fiber)
- MYCBP2 (MYC binding protein 2)
- OLAH (oleoyl-ACP hydrolase)
- OSBPL10 (oxysterol binding protein like 10)
- RASSF6 (Ras association domain family member 6)
- RHEB (Ras homolog, mTORC1 binding)
- RNASEH1 (ribonuclease H1)
- RPL7 (ribosomal protein L7)
- SIDT1 (SID1 transmembrane family member 1)
- SLC30A5 (solute carrier family 30 member 5)
- SMYD4 (SET and MYND domain containing 4)
- STAU2 (staufen double-stranded RNA binding protein 2)
- SUGT1 (SGT1 assembly cochaperone of MIS12 kinetochore complex)
- TMCO5A (transmembrane and coiled-coil domains 5A)
- ULBP1 (UL16 binding protein 1)
- ULBP2 (UL16 binding protein 2)
- ULBP3 (UL16 binding protein 3)
- ZMYM3 (zinc finger MYM-type containing 3)

Gene list: PMC3470785-NIHMS377161-supplement-3.pdf-98-TERF2 TERF2
Study: PMC3470785
